Dual-specificity tyrosine-phosphorylation regulated kinase 2 (DYRK2)
Therapeutic Target Database, patented-recorded target

Gene: DYRK2
Synonyms: Dual specificity tyrosine-phosphorylation-regulated kinase 2
Class: Kinase
EC number: EC 2.7.12.1
Function: Functions in part via its role in ubiquitin-dependent proteasomal protein degradation. Functions downstream of ATM and phosphorylates p53/TP53 at 'Ser-46', and thereby contributes to the induction of apoptosis in response to DNA damage. Phosphorylates NFATC1, and thereby inhibits its accumulation in the nucleus and its transcription factor activity. Phosphorylates EIF2B5 at 'Ser-544', enabling its subsequent phosphorylation and inhibition by GSK3B. Likewise, phosphorylation of NFATC1, CRMP2/DPYSL2 and CRMP4/DPYSL3 promotes their subsequent phosphorylation by GSK3B. May play a general role in the priming of GSK3 substrates. Inactivates GYS1 by phosphorylation at 'Ser-641', and potentially also a second phosphorylation site, thus regulating glycogen synthesis. Mediates EDVP E3 ligase complex formation and is required for the phosphorylation and subsequent degradation of KATNA1. Phosphorylates TERT at 'Ser-457', promoting TERT ubiquitination by the EDVP complex. Phosphorylates SIAH2, and thereby increases its ubiquitin ligase activity. Promotes the proteasomal degradation of MYC and JUN, and thereby regulates progress through the mitotic cell cycle and cell proliferation. Promotes proteasomal degradation of GLI2 and GLI3, and thereby plays a role in smoothened and sonic hedgehog signaling. Plays a role in cytoskeleton organization and neurite outgrowth via its phosphorylation of DCX and DPYSL2. Phosphorylates CRMP2/DPYSL2, CRMP4/DPYSL3, DCX, EIF2B5, EIF4EBP1, GLI2, GLI3, GYS1, JUN, MDM2, MYC, NFATC1, p53/TP53, TAU/MAPT and KATNA1. Can phosphorylate histone H1, histone H3 and histone H2B (in vitro). Can phosphorylate CARHSP1 (in vitro). Serine/threonine-protein kinase involved in the regulation of the mitotic cell cycle, cell proliferation, apoptosis, organization of the cytoskeleton and neurite outgrowth.

Drugs by highest clinical status
Patented: PMID28766366-Compound-Scheme16DMAT (inhibitor); PMID28766366-Compound-Scheme14BINDY (inhibitor); Harmine (inhibitor); PMID28766366-Compound-Scheme21Left (inhibitor); PMID28766366-Compound-Scheme21Right (inhibitor)
Investigative: leucettine L41 (inhibitor)
